positive regulation of heparan sulfate proteoglycan biosynthetic process
Mus musculus, Gene Ontology annotations

Any process that increases the rate, frequency or extent of heparan sulfate proteoglycan biosynthesis. Heparan sulfate proteoglycan biosynthetic processes are the chemical reactions and pathways resulting in the formation of the heparan sulfate proteoglycan, which consists of a core protein linked to a heparan sulfate glycosaminoglycan. The heparan sulfate chain is composed of the repeating disaccharide unit beta-(1,4)-N-acetyl-D-glucosamine-alpha-(1,4)-hexuronic acid.

Identifier: GO:0010909
Parent terms: is a regulation of heparan sulfate proteoglycan biosynthetic process; is a positive regulation of proteoglycan biosynthetic process; is a positive regulation of protein O-linked glycosylation
Regulates: positively regulates heparan sulfate proteoglycan biosynthetic process
Aspect: biological process
Evidence codes: IEA electronic annotation; ISO sequence orthology; ISS sequence or structural similarity

Genes annotated directly (3):
- Ctnnb1 (catenin beta 1): involved in, ISS; IEA; ISO
- Pxylp1 (2-phosphoxylose phosphatase 1): involved in, ISS; IEA; ISO
- Tcf7l2 (transcription factor 7 like 2, T cell specific, HMG box): involved in, ISO
